spermatogenic failure 50
Mus musculus, Alliance of Genome Resources disease annotations

A spermatogenic failure that is characterized by azoospermia resulting from meiotic arrest at prophase I that has material basis in homozygous or compound heterozygous mutation in the XRCC2 gene on chromosome 7q36.1.

Identifier: DOID:0112272
Synonyms: SPGF50
Parent terms: is a autosomal recessive disease; is a spermatogenic failure; is a azoospermia
Evidence codes: IEA electronic annotation

Associated genes (1):
- Xrcc2 (X-ray repair complementing 2): implicated via orthology, IEA based on XRCC2 (Hsa)
